Organism: Homo sapiens
Source: miEAA, NPInter mature

microRNAs (6):
- hsa-miR-876-3p
- hsa-miR-3167
- hsa-miR-769-3p
- hsa-miR-608
- hsa-miR-149-3p
- hsa-miR-125a-3p

microRNA set: CLCN7
